Gene list: Meningococcal meningitis
Species: Homo sapiens
Database: Enrichr library DisGeNET
Set type: genes associated with a disease
Resource: https://www.disgenet.org

Genes (14):
MMP13, CFP, MBL2, TLR2, MMP9, ATN1, TLR4, CASP1, C5, NOD2, TLR9, CFH, C9, SLC11A1
